# abnormality of the anterior segment of the eye

Organism: Homo sapiens
Source: Harmonizome dataset HPO Gene-Disease Associations
Set type: phenotype
Association: gene-phenotype associations by mapping disease genes to disease phenotypes
Measurement: association by data aggregation

An abnormality of the anterior segment of the eye. (Human Phenotype Ontology, HP_0004328)

Genes (725):
BLOC1S3, TUBG1, OTX2, APOB, RET, IDH3B, VHL, OFD1, HBB, DTNBP1, PITX3, USB1, POMGNT2, NF1, NLRP1, FOXL2, DOCK6, B4GALNT1, MOCS1, RECQL4, TRPV4, GALK1, OPA3, B3GLCT, BUB3,
CHD7, MYH9, CLIP2, B3GNT1, CHMP1A, TACSTD2, GMPPB, MT-CO2, NAA10, MMP1, GUCA1B, BUB1, BBS2, CDHR1, TCF4, MT-TE, GALNS, ETFB, LBR, POLH, FGF3, INVS, GNAS, ERCC2, CLRN1,
WASHC5, GBA1, PRPF31, CBS, CHRDL1, GDF6, IL10, OPN1LW, SOS1, NHP2, NPHP1, RB1, PTH1R, TYRP1, SAG, USH2A, TYR, NTRK1, TBCE, WNT10B, DYNC2I2, RLBP1, PEX12, SUFU, KIF7,
RAB40AL, PXDN, ZBTB20, B9D2, COL4A5, EPHA2, SMARCE1, BBS9, HMGB3, TNXB, CNGB1, GJB3, CRYAB, HPS5, SNRPN, TFAP2A, KIZ, CNGA1, VSX1, SALL1, PHGDH, SH3TC2, TMEM114, DDC, PEX3,
GSN, RAB18, NELFA, TRIM32, TP63, SOX10, WRAP53, CAV1, PDE6D, ZEB1, BFSP2, COL1A1, SAT1, ERCC3, MT-TK, RFC2, TMEM237, NF2, KRAS, NPHP4, RXYLT1, MMP2, DKC1, ABCD3, FIG4,
POLR1D, CRPPA, DHCR7, CERS3, SMARCB1, CEP290, BBS5, ASAH1, CC2D2A, TBC1D7, UROC1, TRAPPC11, GJA1, PRDM16, WDR19, RAD21, ATOH7, ERCC8, HSPG2, ELP4, TMEM216, CPLANE1, ASPH, MAF, HPS4,
MYOC, MT-ND5, FANCC, BEST1, TSC2, BRCA2, CYP27A1, PRPF3, CHN1, ARSL, GLB1, TMEM138, FGD1, HIRA, ACTG1, HDAC8, PNPLA1, ITM2B, CHMP4B, PTEN, PROM1, RBP3, NDP, HHAT, TENM3,
NHS, PIEZO2, MBD5, NIPBL, FBXW4, TGFBI, CA8, C4A, FZD4, SNAI2, ESCO2, COL3A1, RP2, VLDLR, GLA, SUOX, PRDM5, MCOLN1, ARSB, FBXL4, LZTFL1, LETM1, USH1G, TBL2, RAD51C,
SLC38A8, IKBKG, PLOD3, SLC2A10, RPS6KA3, KRT16, ERF, TAP2, CRYBB2, BCOR, KRT3, FUCA1, EPG5, KDM6A, UBE3B, ABCA12, RAB27A, DPAGT1, FANCL, DNAI1, PQBP1, PAPSS2, UBE3A, PCYT1A, KRT83,
WDPCP, CERKL, AGK, LMNA, FSCN2, SLC16A12, OCA2, POMGNT1, NSUN2, GTF2H5, MT-TF, FGF10, ZNF469, PRCD, FBN2, NDN, ERCC1, WDR35, WT1, CHST14, EBP, CRX, MITF, B9D1, GNAQ,
LRAT, PTH, HMX1, KRT6A, CRB1, TULP1, VPS13A, FGFR3, RPGR, MT-CO1, KCNJ13, PTCH1, MYO5A, PDE6B, SDHD, FERMT1, GUCY2D, SLC7A14, PEX14, ARL6, CRYBB1, TCOF1, H19, MT-ND4, CTSA,
ZNF335, PTCH2, RTEL1, FLNA, CRYAA, RHO, MLPH, BBS10, PLCG2, MOCS2, PLOD1, DYNC2H1, WHRN, KIF11, POLR1C, NEU1, SEM1, UFD1, PDGFB, GMPPA, SMARCA4, COL9A3, GTF2IRD1, RIPK4, GNPTG,
COL4A4, LIPH, MKKS, MPV17, ABHD12, NOTCH2, LIMK1, JAG1, FKTN, ANTXR1, COX7B, TAPBP, COMT, NRL, COL5A1, GJB2, NOP10, LDLR, LCAT, POMT2, POMK, XPA, ERCC5, CA4, HERC2,
TRIM37, EPHX2, PEX7, KRT86, RP9, CNGB3, RBP4, PDE6A, XPC, ALMS1, CRYBB3, TMEM67, KLHL7, RAB3GAP1, TBX22, ADAMTS17, SDHB, AMER1, RD3, SKI, COL4A1, USH1C, CHST6, SEMA4A, BBS7,
PHF6, GP1BB, HRAS, SDHC, GTF2I, SIL1, SMC3, KANSL1, EOGT, PYCR1, MBTPS2, ABHD5, ADAMTS10, PDZD7, LMX1B, ALX3, AAAS, GJA8, EDN3, SMC1A, ZNF423, TGM1, TCTN1, CACNA1F, DCN,
FGFR2, SMAD4, DIS3L2, MMP14, HCCS, KIFBP, SPINT2, PDGFRB, PEX16, STIM1, KIT, DDB2, CTDP1, NEK2, ZNF513, CIB2, PIK3R1, ERCC4, ETFA, PRPH2, VIM, CDH23, UBIAD1, ALG3, PAX6,
HARS1, CTNS, PRPF4, LRP2, ADAMTS18, FAM111A, MT-ND6, TERC, SLC45A2, CYP1B1, MT-CO3, NPHP3, AP1S1, BMP4, WRN, FANCB, SLX4, ST14, COL9A2, LTBP2, RAI1, OCRL, APOA1, GRIP1, CEP41,
YAP1, RAB3GAP2, KRT17, MT-TW, CRYBA4, ALOXE3, MT-TS1, ACTA2, GJB6, PEX1, RAX, PSAT1, LAMA3, INPP5E, FBN1, PEX10, HYCC1, GORAB, HDAC9, FKRP, SLC33A1, TWNK, NSD2, RP1, PIKFYVE,
GALT, PRSS56, PEX6, ETFDH, NIPAL4, FANCE, AGA, GJB4, CISD2, GUSB, SLC39A4, BBS12, ARVCF, KLLN, TREX1, CASK, KMT2D, CRYBA2, KCNV2, AHI1, LCA5, ALG2, KRT12, COL7A1, LARGE1,
SPATA7, NAGA, LRP4, ERCC6, CDKL5, FLII, MYO7A, IL12RB2, POMT1, CSPP1, CRYBA1, KIF1B, MT-TH, TAT, ABCB6, MAK, FANCI, EYS, COL8A2, MEFV, PORCN, CLDN16, ANK1, LPAR6, WNT3,
TMEM231, ARID1A, ANKRD11, NR2E3, COL18A1, LIG4, BCS1L, PEX2, RGR, PEX19, MT-TQ, ELN, CREBBP, IQCB1, TBX15, PALB2, ALOX12B, SMARCAL1, SALL2, KRT6B, ADGRV1, ATP8A2, ALG8, MT-ND1, LAMB2,
SOX11, RPE65, SIX6, FANCM, FOXC2, ORAI1, TRPV3, GDF3, IMPDH1, AASS, PEX5, TMEM70, CRYGB, SLC4A4, PCARE, PDE6G, CRYGS, IL23R, MASP1, BFSP1, B3GALT6, JAM3, STS, CYP4V2, ARID1B,
SLC25A4, BAZ1B, TOPORS, POU6F2, TCTN2, GNPAT, PDE4D, P3H2, TUB, GPR143, MT-TL1, UROS, ASXL1, IFT80, TSPAN12, STAT4, KRT71, COL4A3, PIGL, FGF5, FREM2, ALDH3A2, ATP7B, MT-TS2, SLC4A11,
SLC20A2, PAX3, AP3B1, MECP2, NOD2, PITX2, GABRD, ALDH18A1, OCLN, DMPK, BBS1, CEP164, PIK3CA, ZEB2, AKT1, MKS1, HSF4, OAT, MTAP, ADAMTSL4, SEC23A, HPS6, PTPN22, DRD5, IGBP1,
FANCF, CPT2, IFT27, RPGRIP1L, CNBP, COL9A1, TSC1, RDH12, TINF2, BUB1B, FANCA, TBC1D24, LIFR, VSX2, ACTB, IMPG2, BRIP1, PLEC, PRKAR1A, TGFB2, SETBP1, TBC1D20, PCDH15, TLR4, NOTCH1,
KRT74, HPS1, SUMF1, BDNF, TEAD1, BBS4, VPS13B, NMNAT1, RBPJ, SOX2, PAX2, DSG4, FANCD2, COL11A1, TBX1, MC1R, GBA2, FOXC1, PEX26, PEX13, SC5D, ROM1, CEP57, FLNB, CRYGD,
PEX11B, BTRC, COL2A1, IDUA, SEMA3E, RAB23, DYNC2I1, POLG, WFS1, HLA-B, B3GALNT2, FRAS1, CRYGC, PHYH, GCM2, PRPF8, RPGRIP1, CTC1, MYH11, FH, TRAPPC2, TUBGCP6, AIRE, MPZ, GFER,
TERT, TCTN3, ABCA1, C12orf57, OSMR, PAH, LRP5, PRPF6, ARL13B, DHDDS, EDNRB, DST, OPN1MW, COL5A2, NME1, LYST, SHH, MVK, ARHGAP31, WDR81, FANCG, TDRD7, KERA, FAM161A, MERTK,
ARL2BP, FTL, SRD5A3, ELP1, TAP1, CFAP418, KRT81, DLX5, GATA1, KCTD1, GNPTAB, CCDC22, KCNAB2, FOXE3, GJA3, TTC8, SDCCAG8, MIR184, RS1, SALL4, FAM111B, VCAN, SNRNP200, AIPL1, ABCA4

Link: http://compbio.charite.de/hpoweb/showterm?id=HP:0004328
